Organism: Homo sapiens
Source: Human Phenotype Ontology gene annotations

Genes with this phenotype in their diseases (1):
- MYD88 (MYD88 innate immune signal transduction adaptor): Waldenström macroglobulinemia (ORPHA:33226, very frequent); lymphoplasmacytic lymphoma (OMIM:153600)

Phenotype: Monoclonal elevation of circulating IgM concentration
Presence of a monoclonal immunoglobulin M protein in the serum.
Identifier: HP:0005508
Parent terms: is a Increased circulating IgM concentration; is a Lymphoproliferative disorder; is a Paraproteinemia
